oxidoreductase activity, acting on nad(p)h
Homo sapiens, Harmonizome dataset GO Molecular Function Annotations 2015

Catalysis of an oxidation-reduction (redox) reaction in which NADH or NADPH acts as a hydrogen or electron donor and reduces a hydrogen or electron acceptor. (Gene Ontology, GO_0016651)

Link: http://amigo.geneontology.org/amigo/term/GO:0016651
Set type: molecular function

Genes (100):
- ADH4 (alcohol dehydrogenase 4 (class II), pi polypeptide)
- AIFM1 (apoptosis inducing factor mitochondria associated 1)
- AIFM2 (AIF family member 2, ferroptosis suppressor)
- AKR1C1 (aldo-keto reductase family 1 member C1)
- AKR1C2 (aldo-keto reductase family 1 member C2)
- AKR1C3 (aldo-keto reductase family 1 member C3)
- AKR1C4 (aldo-keto reductase family 1 member C4)
- CBR1 (carbonyl reductase 1)
- CBR4 (carbonyl reductase 4)
- COXFA4 (cytochrome c oxidase associated subunit FA4)
- CRYZ (crystallin zeta)
- CRYZL1 (crystallin zeta like 1)
- CYB5R1 (cytochrome b5 reductase 1)
- CYB5R2 (cytochrome b5 reductase 2)
- CYB5R3 (cytochrome b5 reductase 3)
- CYB5R4 (cytochrome b5 reductase 4)
- CYB5R5 (cytochrome b5 reductase 5 (putative))
- CYBA (cytochrome b-245 alpha chain)
- CYBB (cytochrome b-245 beta chain)
- DCXR (dicarbonyl and L-xylulose reductase)
- DECR1 (2,4-dienoyl-CoA reductase 1)
- DHDH (dihydrodiol dehydrogenase)
- DHRS4 (dehydrogenase/reductase 4)
- DLD (dihydrolipoamide dehydrogenase)
- DUOX1 (dual oxidase 1)
- DUOX2 (dual oxidase 2)
- ECSIT (ECSIT signaling integrator)
- GMPR (guanosine monophosphate reductase)
- GMPR2 (guanosine monophosphate reductase 2)
- GSR (glutathione-disulfide reductase)
- KMO (kynurenine 3-monooxygenase)
- MIOX (myo-inositol oxygenase)
- MT-ND1 (mitochondrially encoded NADH dehydrogenase 1)
- MT-ND2 (mitochondrially encoded NADH dehydrogenase 2)
- MT-ND3 (mitochondrially encoded NADH dehydrogenase 3)
- MT-ND4 (mitochondrially encoded NADH dehydrogenase 4)
- MT-ND4L (mitochondrially encoded NADH 4L dehydrogenase)
- MT-ND5 (mitochondrially encoded NADH dehydrogenase 5)
- MT-ND6 (mitochondrially encoded NADH dehydrogenase 6)
- MTRR (5-methyltetrahydrofolate-homocysteine methyltransferase reductase)
- NCF1 (neutrophil cytosolic factor 1)
- NDOR1 (NADPH dependent diflavin oxidoreductase 1)
- NDUFA1 (NADH:ubiquinone oxidoreductase subunit A1)
- NDUFA10 (NADH:ubiquinone oxidoreductase subunit A10)
- NDUFA12 (NADH:ubiquinone oxidoreductase subunit A12)
- NDUFA13 (NADH:ubiquinone oxidoreductase subunit A13)
- NDUFA2 (NADH:ubiquinone oxidoreductase subunit A2)
- NDUFA3 (NADH:ubiquinone oxidoreductase subunit A3)
- NDUFA5 (NADH:ubiquinone oxidoreductase subunit A5)
- NDUFA6 (NADH:ubiquinone oxidoreductase subunit A6)
- NDUFA7 (NADH:ubiquinone oxidoreductase subunit A7)
- NDUFA8 (NADH:ubiquinone oxidoreductase subunit A8)
- NDUFA9 (NADH:ubiquinone oxidoreductase subunit A9)
- NDUFAB1 (NADH:ubiquinone oxidoreductase subunit AB1)
- NDUFAF2 (NADH:ubiquinone oxidoreductase complex assembly factor 2)
- NDUFB1 (NADH:ubiquinone oxidoreductase subunit B1)
- NDUFB10 (NADH:ubiquinone oxidoreductase subunit B10)
- NDUFB2 (NADH:ubiquinone oxidoreductase subunit B2)
- NDUFB3 (NADH:ubiquinone oxidoreductase subunit B3)
- NDUFB4 (NADH:ubiquinone oxidoreductase subunit B4)
- NDUFB5 (NADH:ubiquinone oxidoreductase subunit B5)
- NDUFB6 (NADH:ubiquinone oxidoreductase subunit B6)
- NDUFB7 (NADH:ubiquinone oxidoreductase subunit B7)
- NDUFB8 (NADH:ubiquinone oxidoreductase subunit B8)
- NDUFB9 (NADH:ubiquinone oxidoreductase subunit B9)
- NDUFC1 (NADH:ubiquinone oxidoreductase subunit C1)
- NDUFC2 (NADH:ubiquinone oxidoreductase subunit C2)
- NDUFC2-KCTD14 (NDUFC2-KCTD14 readthrough)
- NDUFS1 (NADH:ubiquinone oxidoreductase core subunit S1)
- NDUFS2 (NADH:ubiquinone oxidoreductase core subunit S2)
- NDUFS3 (NADH:ubiquinone oxidoreductase core subunit S3)
- NDUFS4 (NADH:ubiquinone oxidoreductase subunit S4)
- NDUFS5 (NADH:ubiquinone oxidoreductase subunit S5)
- NDUFS6 (NADH:ubiquinone oxidoreductase subunit S6)
- NDUFS7 (NADH:ubiquinone oxidoreductase core subunit S7)
- NDUFS8 (NADH:ubiquinone oxidoreductase core subunit S8)
- NDUFV1 (NADH:ubiquinone oxidoreductase core subunit V1)
- NDUFV2 (NADH:ubiquinone oxidoreductase core subunit V2)
- NDUFV3 (NADH:ubiquinone oxidoreductase subunit V3)
- NNT (nicotinamide nucleotide transhydrogenase)
- NOS1 (nitric oxide synthase 1)
- NOS2 (nitric oxide synthase 2)
- NOS3 (nitric oxide synthase 3)
- NOX1 (NADPH oxidase 1)
- NOX3 (NADPH oxidase 3)
- NOX4 (NADPH oxidase 4)
- NOX5 (NADPH oxidase 5)
- NQO1 (NAD(P)H quinone dehydrogenase 1)
- NQO2 (N-ribosyldihydronicotinamide:quinone dehydrogenase 2)
- NXN (nucleoredoxin)
- PAX2 (paired box 2)
- POR (cytochrome p450 oxidoreductase)
- PRDX3 (peroxiredoxin 3)
- TP53I3 (tumor protein p53 inducible protein 3)
- TXNDC17 (thioredoxin domain containing 17)
- TXNDC2 (thioredoxin domain containing 2)
- TXNRD1 (thioredoxin reductase 1)
- TXNRD2 (thioredoxin reductase 2)
- TXNRD3 (thioredoxin reductase 3)
- WDR93 (WD repeat domain 93)
